# testosterone biosynthetic process (GO:0061370)

Organism: Homo sapiens
Source: miEAA, GO Annotations indirect mature

microRNAs (4):
- hsa-miR-518c-3p
- hsa-miR-210-3p
- hsa-miR-98-5p
- hsa-miR-155-5p
